# MEPENZOLATE

Organism: Homo sapiens
Source: Probes & Drugs

Targets (8):
- CHRM5 (cholinergic receptor muscarinic 5): antagonist
- SLC6A4 (solute carrier family 6 member 4): biochemical pActivity 4.69
- SLC22A1 (solute carrier family 22 member 1): cellular pActivity 4.19
- CHRM2 (cholinergic receptor muscarinic 2): antagonist; biochemical pActivity 9.17; cellular pActivity 8.93
- CHRM1 (cholinergic receptor muscarinic 1): antagonist
- CHRM3 (cholinergic receptor muscarinic 3): antagonist; biochemical pActivity 8.59; cellular pActivity 8.43; drug target
- CHRM4 (cholinergic receptor muscarinic 4): antagonist; biochemical pActivity 9.44
- KCNH2 (potassium voltage-gated channel subfamily H member 2): biochemical pActivity 4.89
